Organism: Mus musculus
Source: miEAA, miRPathDB GO Biological process mature

microRNAs (1):
- mmu-miR-3964

microRNA set: synaptic vesicle recycling
